Organism: Homo sapiens
Source: Enrichr library Rare Diseases AutoRIF ARCHS4 Predictions
Set type: genes associated with a disease
Resource: https://amp.pharm.mssm.edu/geneshot/

Genes (200):
ABLIM2, ABRA, AC013461.1, ACO2, ACTA1, ACTN2, ACTN3, ADPRHL1, ADSS1, AGL, ALPK3, AMPD1, ANKRD2, ANKRD23, APOBEC2, ART1, ART3, ASB10, ASB11, ASB2, ATP2A1, ATP2A2, BIN1, C10orf71, CA3,
CACNA1S, CACNB1, CACNG1, CALML6, CAND2, CAP2, CASQ1, CASQ2, CAVIN4, CH17-472G23.4, CKM, CKMT2, CLIC5, CMYA5, COQ8A, CORO6, COX6A2, CSRP3, CTNNA3, DCAF6, DES, DHRS7C, DUSP13B, DUSP26, DUSP29,
EEF1A2, ENO3, FABP3, FBP2, FBXO40, FHL1, FHL3, FHOD3, FITM1, FXYD1, FYCO1, GOT1, GPD1L, GYS1, HHATL, HJV, HRC, HSPB2-C11orf52, HSPB6, HSPB7, HSPB8, ITGA7, JPH1, JPH2, KBTBD12,
KCNJ12, KIF1C, KLHL31, KLHL38, KLHL40, KLHL41, LDB3, LDHD, LMOD2, LRRC14B, LRRC2, LRRC20, LRRC39, MAP4, MB, MFN2, MLIP, MYADML2, MYBPC1, MYBPC2, MYF6, MYH1, MYH2, MYH7, MYL1,
MYL11, MYL3, MYLK2, MYO18A, MYO18B, MYOM1, MYOM2, MYOM3, MYOT, MYOZ1, MYOZ2, MYOZ3, MYPN, NEB, NFE2L1, NMRK2, NRAP, NT5C1A, OBSCN, OGDH, OPTN, PACSIN3, PDE4DIP, PDLIM3, PEBP4,
PERM1, PFKM, PGAM2, PGM1, PLN, PLPP7, PPDPFL, PPP1R12B, PPP1R3A, PPP1R3C, PRKACA, PRKAG3, PROB1, PTP4A3, PYGM, RBM24, RP11-766F14.2, RPL3L, RPL7P3, RTN2, RYR1, S100A1, SCN1B, SCN4A, SEMA6C,
SGCA, SGCG, SH3BGR, SHISA4, SLC25A4, SLC41A1, SLN, SMCO1, SMPX, SMTNL1, SMTNL2, SMYD1, SNTA1, SPEG, SRL, SRPK3, STAC3, STYXL2, SVIL, SYNM, SYNPO, SYNPO2L, SYPL2, TACC2, TCAP,
TCEA3, TMEM38A, TMEM52, TMOD4, TNNC1, TNNC2, TNNI1, TNNI2, TNNT1, TNNT3, TOM1L2, TPM2, TRDN, TRIM54, TRIM63, TTN, TXLNB, UCP3, UNC45B, USP13, VGLL2, XIRP1, XIRP2, YIPF7, ZBTB47

Gene set: Long QT syndrome 1
